Organism: Homo sapiens
Source: Harmonizome dataset NURSA Protein-Protein Interactions
Set type: interacting protein
Association: protein-protein associations by co-occurrence of proteins in complexes recovered using IP-MS
Measurement: protein complex by immuno-precipitation followed by mass spectrometry

Genes (2):
TRIM39, TRMT1

Gene set: TRIM25
tripartite motif containing 25. The protein encoded by this gene is a member of the tripartite motif (TRIM) family. The TRIM motif includes three zinc-binding domains, a RING, a B-box type 1 and a B-box type 2, and a coiled-coil region. The protein localizes to the cytoplasm. The presence of potential DNA-binding and dimerization-transactivation domains suggests that this protein may act as a transcription factor, similar to several other members of the TRIM family. Expression of the gene is upregulated in response to estrogen, and it is thought to mediate estrogen actions in breast cancer as a primary response gene. [provided by RefSeq, Jul 2008] (NCBI Entrez Gene Database, 7706)
Link: http://www.ncbi.nlm.nih.gov/gene/7706
